Disease: Orthomyxoviridae Infections
Species: Homo sapiens
Database: Comparative Toxicogenomics Database
Identifier: MESH:D009976

Marker or mechanism genes (4):
- TLR7 (toll like receptor 7): PMID 22916010
- RIGI (RNA sensor RIG-I): PMID 25780039
- LGMN (legumain): PMID 22916010
- PLD2 (phospholipase D2): PMID 25065577
